# Clotiapine

Organism: Homo sapiens
Source: Enrichr library IDG Drug Targets 2022
Set type: protein targets of a drug or compound
Resource: https://drugcentral.org/

Genes (10):
- CHRM2 (cholinergic receptor muscarinic 2)
- DRD2 (dopamine receptor D2)
- HTR2B (5-hydroxytryptamine receptor 2B)
- CHRM5 (cholinergic receptor muscarinic 5)
- CHRM1 (cholinergic receptor muscarinic 1)
- DRD1 (dopamine receptor D1)
- HTR2C (5-hydroxytryptamine receptor 2C)
- CHRM4 (cholinergic receptor muscarinic 4)
- CHRM3 (cholinergic receptor muscarinic 3)
- HTR2A (5-hydroxytryptamine receptor 2A)
